# GOBP_RECEPTOR_INTERNALIZATION

Organism: Homo sapiens
Source: MSigDB 2026.2.Hs, GO biological process

receptor internalization

Members (133):
ANGPT1, TBC1D5, PICK1, GTF2H2, DRD4, RIN3, ANXA2, EFNB2, APLN, RALB, RNF216, ARR3, EGF, GHR, ACKR3, UBQLN2, MTMR2, CD81, RABEP1, CXCR2, PICALM, DRD2, GRK3, DKK1, NEDD4L,
LMBRD1, CALCRL, SYK, CAV3, CD63, RAMP2, GREM1, TAMALIN, ITGB3, NCDN, GRK4, LDLRAP1, DLG4, AP2A1, AP3M1, ARAP1, PCSK9, VAC14, AP2S1, EPS15, CLTC, SELE, ANKRD13B, ENTREP1, MYO6,
SDCBP, NECAB2, FMR1, INSR, CXCR1, FLOT1, WDR54, HAMP, SAG, CALCA, AHI1, ARF1, SNX1, CD36, GRB2, ATAD1, GSG1L, RAB5A, CAV1, DRD3, IQSEC3, DTNBP1, CALY, HGS, NRG1,
RAB31, ARRB1, VEGFA, NUMB, CXCL8, OPHN1, RAMP3, AP2M1, AP2B1, LRP1, ITGB2, CD9, ANKRD13A, SUSD4, GRIA1, ADM, IQSEC1, PIP5K1C, RSPO1, TFRC, MIR199A1, USP6, DNM2, LILRB4, USP46,
HPCA, ARRB2, ITCH, LILRB1, ITGB1, MAGI2, IQSEC2, LRPAP1, APELA, WNT3A, SYT17, MDM2, NEDD4, SFRP4, FCER1G, ARC, CEACAM1, RALA, AP2A2, RAMP1, ATXN2, APLNR, APP, ANKRD13D, LPAR1,
HIP1, GRK2, NTF3, SCYL2, PLCG2, PPP3R1, MKLN1, SNCA

Exact source: GO:0031623
